GO term: tRNA (guanosine(9)-N1)-methyltransferase activity
Species: Canis lupus familiaris
Database: Gene Ontology annotations
Description: Catalysis of the reaction: guanosine9 in tRNA + S-adenosyl-L-methionine = H+ + N1-methylguanosine9 in tRNA + S-adenosyl-L-homocysteine.
Identifier: GO:0052905
Synonyms: tRNA (guanine(9)-N(1))-methyltransferase activity; tRNA (guanosine(9)-N(1))-methyltransferase activity; tRNA (guanosine(9)-N1-)-methyltransferase activity
Parent terms: is a tRNA (guanine) methyltransferase activity
Aspect: molecular function
Evidence codes: IEA electronic annotation

Genes annotated directly (3):
- TRMT10A (tRNA methyltransferase 10A): enables, IEA
- TRMT10C (tRNA methyltransferase 10C, mitochondrial RNase P subunit): enables, IEA
- TRMT10B (tRNA methyltransferase 10B): enables, IEA
